Transcription factor: SPI1 (Spi-1 proto-oncogene)
Species: Homo sapiens
Database: ChEA3 tissue library, colon
Content: genes co-expressed with the factor in samples of this tissue

Co-expressed genes (300):
HCK, NCF2, NFAM1, WAS, ITGB2, LRRC25, CYTH4, FGR, MYO1F, FPR1, GLT1D1, APBB1IP, LST1, ARRB2, ALOX5, FUT7, SIGLEC5, BIN2, FMNL1, ADAM8, MNDA, NFE2, CXCR1, HRH2, OSCAR,
GPSM3, ARHGAP25, ICAM3, ARHGAP9, LILRB3, NCF1B, RASGRP4, PIK3CD, THEMIS2, SELL, C19orf38, PSTPIP1, DOK3, FGD3, P2RY13, CXCR2, SELPLG, RGS14, NCF1C, NCF4, CLEC4A, RGS19, TMEM71, LSP1, ADGRG3,
ARHGAP30, FRAT1, ITGAX, VSIR, PTPN6, TLR8, PILRA, S1PR4, ATG16L2, CMTM2, CORO1A, SIRPB1, LILRA6, TREML2, VNN2, ZNF467, ABTB1, ZDHHC18, GCA, TNFRSF10C, ITGAM, LILRB2, PLCB2, JAML, LRRK2,
CFP, SIGLEC9, FYB1, FCGR3A, GMFG, FOLR3, RP4-669L17.8, SIRPB2, ARHGDIB, LCP1, DPEP2, RIPOR2, NOD2, FES, LILRA2, NCF1, IL17RA, HK3, R3HDM4, ADGRE5, GPR27, CSF2RB, OLIG1, MYO1G, ARAP1,
CSF3R, EVI2B, LLNLF-173C4.1, LAPTM5, C11orf21, SLA, C16orf54, RNF166, CD300A, FAM157A, ALPL, ARHGAP45, HLA-C, LILRA1, RGS18, LILRA5, FFAR2, PRAM1, LIMD2, AC018755.18, ADGRE3, SLC25A37, HLA-E, MMP25, CLEC12A,
SAP25, CD53, ITGAL, CDC42SE1, HCLS1, LINGO3, NLRC4, LLNLF-173C4.2, PARVG, S100A9, VAV1, LPAR2, RASSF5, CD300C, LAT2, CSTA, RIN3, RP11-34P13.15, FAM78A, FCGR1BP, TSPAN32, EVI2A, SNX20, RP4-576H24.2, MOB3A,
SLC46A2, CD37, OR52K3P, PIK3R5, IFITM2, LYN, PTAFR, RAC2, NLRP1, RP11-1094M14.8, PPM1M, PTPRC, TIPE2, STX11, FRAT2, DOK2, SLC11A1, ALOX5AP, FCN1, GPR25, GLIPR2, RP11-229P13.27, CPPED1, RHOG, YPEL3,
GIMAP4, KCNAB2, PTCRA, RASGRP2, TBC1D10C, ARHGEF1, AQP9, GMIP, SASH3, CLEC4D, TRAT1, CX3CR1, SEMA4D, TRAV8-1, AGER, ROPN1L, WIPF1, GAPT, TNFRSF1B, STK10, CLEC7A, NME8, PREX1, RP11-321E2.5, PRKCB,
TRAF3IP3, SHKBP1, GRAP2, CCR3, TRBV7-9, JAK3, ITGB7, CLEC12B, ADCY7, SIPA1, IL2RB, TRAV14DV4, ANKRD13D, APOBEC3A, SIRPD, TRBV6-6, HAL, PHOSPHO1, PADI4, TRGC1, SH2B2, NTNG2, PGLYRP1, SH2D3C, TRAV12-2,
RP11-206L10.2, CD40LG, RARA, CEACAM4, LRCH4, TMEM121B, RAB37, DEF6, FERMT3, TLR5, SH2D1B, PLEKHO2, AKNA, LTB, CCR2, ACRBP, TRAV21, TREML1, CCR1, SMAP2, GATA1, CD48, LCK, TRGV9, HCG4P11,
IRF5, P2RY8, FCMR, TRBV4-1, LYL1, ACAP1, GIMAP7, TUBB1, RASAL3, CORO7, IL16, HLA-B, TRAV8-4, MSL3, MEFV, TAGAP, PLXNC1, RASSF2, SOFU1, TYMP, IPCEF1, KLRF1, C5AR1, MSRB1, ARMH1,
CD300LB, TMC8, HVCN1, BTK, SUSD3, TNFAIP2, PROK2, CLEC2B, CD6, XKR8, FPR2, IKZF1, NRGN, GP9, PPP1R18, GZMM, INPP5D, CD300LF, TRAV12-1, RNF149, IGSF6, IL18RAP, CCM2, NBEAL2, SP110
